Organism: Homo sapiens
Source: ChEA3 tissue library, adipose
Content: genes co-expressed with the factor in samples of this tissue

Co-expressed genes (300):
JHY, RP11-213G2.3, GRK3, GOLGA4, ITSN1, KRIT1, CCDC91, SP1, SMARCA2, ATF7IP2, ARID4A, DYNC2I1, NSD3, PCM1, CFLAR, PREX2, TRMT10B, MLLT10, ZNF280D, CEP112, CWF19L2, DRC9, NCOA1, PER3, GPR155,
COBLL1, EPB41L2, IGF1, GPATCH1, AC013461.1, ITSN2, ZNF704, FBXO25, ZNF366, EBF1, YIPF6, KIF16B, WNK1, NFIA, USF3, ASPA, SOX5, STAU2, ZNF41, DIAPH2, CCDC66, BCL2, ACADSB, DMTF1, ZNF33A,
FIGN, FOXJ3, QTMAN, LRRC8C, SORBS1, ATP2B4, DGKE, KANSL1L, ANKRD36B, PPP1R9A, PTGR2, DIS3L, CAPS2, MTMR10, TSHZ2, SCAND2P, NTRK2, BICRAL, RGS22, MAGI1, ARHGEF6, MPHOSPH8, AR, ARHGAP21, EIF4EBP2,
TAF8, CEP126, RNF180, ZNF431, APBB2, NFIB, CNOT4, GPATCH8, BRD10, CCSER2, PRDM2, GOLGB1, RBM28, ZNF493, PPP1R3E, KCNB1, ZNF429, MDM4, ACVR1C, SLC25A30, KLF8, OGA, UTRN, ELK4, NUP214,
MRTFB, SH3GLB1, DICER1, N4BP2L2, ATF7IP, RBM25, CYP2R1, ZSCAN30, KDM3B, RMND5A, AFF1, ANKRD12, SHROOM4, SECISBP2, WHAMMP3, PHF3, PTGR3, PTPN4, KMT2E, SCAI, SEC24B, EPB41L4A, ACBD5, ICE2, POGZ,
MSH3, DMAC2L, DCAF5, ZNF160, F8, ABCC9, PIAS1, IGSF10, KLHL3, ARPP19, MPDZ, ZFPM2, R3HDM1, ZNF7, GAB1, TCEANC2, FAM13A, FRMD4A, AK9, ZNF662, BAZ2B, GHR, PDZD2, RNPC3, CLASP2,
TFDP2, MTMR12, RNF38, USP13, PPP2R1B, ENOSF1, EYS, DENND11, CASP10, ANKRD40, NHSL2, MYOM1, GCFC2, TJP1, GAB2, UBN2, BDP1, PPP1R12B, FGF13, ABCA10, THSD7B, SIK2, EPC1, KAT6B, LRRC37A2,
EFCAB14, ZNF558, RNF214, CPED1, PTPN3, DMD, MOB3B, BRAF, PFKFB1, FLT1, ZNF677, PTGER3, FBXL20, TMC7, ALG13, SCAPER, SPEF2, RUNX1T1, GABPB2, ZFP14, FAM117B, ADRB2, COL25A1, CCT6A3P, SOS1,
SLC25A16, ABLIM1, DDR2, ANKHD1-EIF4EBP3, ATOSA, SHE, CEP95, FZD4, PALMD, PIK3C2B, TCF7L2, ERICH1, HCAR1, AKAP11, PLEKHM3, SH3KBP1, ZNF292, PCBD2, ZKSCAN8, PCDHB16, PHACTR4, GALR1, C8orf34, RAD50, LNX1,
ZNF708, WAC, DDI2, C2CD2, PCCA, B4GALNT2, CSNK2A2, ST8SIA4, TENT4A, MYCBP2, PIK3CB, DPP8, TPR, MPV17L, GATAD2B, UNC13C, KLF3, PTPN11, RP11-274B21.1, MAP7D3, TACC1, SCRN3, SYNRG, ZNF347, NKTR,
RBMS2, MLH3, SRRM1, ZNF621, RPS6KB1, NFX1, CYP4V2, ZNF737, CEP68, BRAP, NR2C2, DOCK9, RPAIN, MYORG, CACHD1, NIPBL, TRAF6, ALPK1, RASGRF2, KANSL1, ZNF585B, KAT2B, ZNF595, PKN2, TCF4,
YTHDC1, NR3C1, KMT2A, CDC73, RP11-460N20.7, CD2AP, GABRE, PTPRM, ITGA1, ZNF107, PROSER1, GSE1, APOD, DDX55, NFAT5, AFF3, ATP9A, XRN1, ANKRD20A8P, PNISR, NSRP1, ZC3H6, GNAL, SESTD1, MKLN1

Transcription factor: ZFP3 (ZFP3 zinc finger protein)
